Organism: Xenopus tropicalis
Source: Gene Ontology annotations
Aspect: molecular function
Evidence codes: IEA electronic annotation

Genes annotated directly (2):
- pglyrp1: enables, IEA
- pglyrp1l (pglyrp1 protein like gene 1): enables, IEA

GO term: peptidoglycan binding
Interacting selectively and non-covalently, in a non-covalent manner, with peptidoglycan, any of a class of glycoconjugates found in bacterial cell walls.
Identifier: GO:0042834
Parent terms: is a glycosaminoglycan binding
